microRNA set: MFSD5
Species: Homo sapiens
Database: miEAA, NPInter precursor

microRNAs (2):
hsa-mir-148a, hsa-mir-148b
